Organism: Homo sapiens
Source: Harmonizome dataset DepMap CRISPR Gene Dependency
Set type: cell line
Association: gene-cell line associations by sensitivity of cell line to gene knockdown
Measurement: relative cell proliferation

Genes (542):
SCML1, MIA3, NECAP1, TSPAN7, CSNK1G3, SH2D2A, C3orf52, PKHD1L1, COL8A1, OR5D16, EZH1, DNAJA2, ERN2, PABPN1L, SEMA3A, LSMEM2, RSRC1, KRTAP19-8, PIGK, REG3G, OR5M3, SYNC, KPNA5, BAX, DCLRE1C,
ABCG8, C1QA, TTC32, CEP63, NAB2, KIFAP3, GSTM5, REG4, CEL, PRPF40B, SAPCD2, KRT15, CHRNA3, PPIL6, INO80E, PATL2, PURA, FADS3, COL4A3, SIX5, SPNS2, HERPUD1, EFNA4, CEP162, CEP20,
LHX5, SNAI3, SEC31A, FLG, CLPS, HKDC1, DAB2, CHDH, VEGFC, ADIRF, CST7, RGS9, EXD3, KRTAP19-6, ANKS6, CPA5, HLA-DQB2, TMEM94, VSTM4, H2BC10, MYH13, AP2A2, DTX2, OR5I1, ATP1B2,
ZNF668, IDI2, PHF24, PTPRCAP, VPREB3, SIGLEC6, FITM2, ORAI3, GSTA3, NSUN3, EPHX4, ADAM7, SEMA5A, AGGF1, TRPV2, DSC2, CHRM2, BTN2A1, ARAF, ADPRS, HOXB3, CHST8, HOXD4, ALKBH5, RABEP2,
POGLUT2, HMGXB3, ANKDD1A, BLZF1, KHDRBS2, CSF3R, TIPE3, KRCC1, KCTD8, ZBTB43, HOXD8, ERO1B, WDFY4, ATOH8, USP45, WDFY2, BOLA1, MSN, RAX2, F3, SLC35A4, C1orf146, CEP112, MIXL1, UCMA,
ZNF662, CYP4F11, GSTM1, G2E3, SIN3B, LMNB1, GALNT14, ATP13A2, LY9, SEC14L5, IL31RA, TMEM174, SLC35E1, ACTN1, TFF3, SOFU1, MN1, GAD1, SFXN3, DRC5, MFSD12, PRAM1, GAREM1, SLCO6A1, FOXR2,
DERA, ARL15, EPYC, NGF, INPP5K, LTA4H, BEX1, SURF4, SH2D7, SIGIRR, SETD6, OSBPL10, KIAA1549L, DCAKD, ANXA6, POLE4, TMEM86B, SUPT3H, PPDPFL, TSEN15, DPYD, ZNF25, BBS2, ITGA5, PARP16,
ERCC6L2, ANKRD53, SDR39U1, MTFP1, RALGDS, OGG1, CPE, SREK1IP1, LYSMD2, NSUN6, ZNF208, SLC47A1, NEK1, ENTPD1, KIR3DL2, LRRTM1, CTSE, ESRP2, ARHGDIB, FBXO30, SHLD1, SEC22C, LARP1, RARB, MTMR11,
MINAR1, CLDN5, OR5K3, ZNF445, BOC, SLC11A2, MTTP, MFSD1, FZR1, TMEM139, CEMIP2, DNAAF2, CCNI2, DMP1, F2RL3, OR4S2, USP24, GALNT7, KRT38, C19orf44, OR4D10, OR8U1, DCAF5, HOXC9, TGFBR3L,
CHCHD7, ARID5B, CDYL, FSTL3, PAQR8, PNPLA5, HSPA6, RNF208, GPR88, SIGLEC15, KLRG1, OR5AS1, MAST2, AKR1B1, PRSS8, QPCT, CCDC14, SAAL1, RPL3L, CLSTN3, SAP30, INAFM1, PFKM, TTBK2, CABCOCO1,
PCNT, TXNDC17, CIZ1, KIFC3, PRKAR1A, SUGP2, E2F1, CCDC6, PRAMEF2, LYPD4, TMEM210, HK1, SLC16A1, GRK5, KLHL11, SLC4A5, ZNF395, CCDC51, FHL1, CLDND1, EPC2, VSTM2L, XCL2, KRTAP4-8, CEP97,
HOXA11, IL13, HIRIP3, NEXN, CRISPLD1, DEAF1, CASP10, ZBTB37, NOS3, IL12RB2, GALNT1, GLIPR1L2, B3GNT8, PXK, MUCL3, MVP, ZNF558, HJV, ZNF865, SYT5, FAM47E, FEV, AMBP, RALY, POLD4,
MRTFB, GPX8, KDSR, JUN, QPCTL, B4GALT6, SV2C, SLC6A13, THRAP3, PLPPR5, PCSK7, IRX4, PUM2, HES7, USP19, SMARCAL1, COX8C, DERL2, CDH17, ERLIN2, PCED1B, KLK11, DIPK2A, SOX15, SPG11,
EGLN1, SP9, C1orf226, ACTL7B, GJC3, ESCO2, NALF2, NACC1, ENTREP1, EXT1, LINS1, CENPF, GRIK5, GPLD1, FGFR1, CTTNBP2NL, OR2D2, MATN1, COIL, MTF2, LYST, SP1, IFT81, MTCH1, FAM117A,
PPM1H, BBS9, OR9A4, BMPR1B, TMUB1, ERCC6L, RAB40AL, VCAN, FAM120AOS, EXOC7, DGKQ, FGF11, MALT1, DSCC1, S100A14, DIDO1, LMNA, CYFIP1, TTLL5, RMI2, CYB5R1, TFAP2D, NYAP2, PEX11G, GDF7,
RAP1GAP, DIPK1B, SLC25A28, PABPC3, SLC17A1, TAS2R1, TRIR, PDE8B, MAGED1, GATA5, XIRP2, FCSK, RNF31, SMTN, SELENOK, GPR132, CHM, DTWD1, PAXX, SCG5, ARFGAP1, SPEN, SPRED3, TNNT3, CCIN,
FAM107A, FNBP1L, HORMAD2, SLC37A1, PMVK, PIK3IP1, POLE3, TCAF1, KRT5, SSTR3, RNF166, PSG2, NAA11, FKBP8, SLC37A2, DEF8, MRPL44, ROPN1, QSOX2, CRYBA4, KCNMB4, REC114, TTC19, NUTM2A, EXOC4,
FAM193B, ART3, ZSCAN23, POPDC3, KIF2B, CKS2, STRA8, HDX, AQP1, RUFY2, MEMO1, TXNDC9, KIF22, TRIM43, TOR2A, ASPHD1, A4GNT, JTB, UGT1A7, TEDC2, EXTL3, SSX3, TTLL1, PLCXD2, DAOA,
CARMIL3, NME5, TRAPPC2L, SLC25A42, HEPHL1, TOMM70, SCO2, CMKLR1, APOO, RAB37, LNP1, ENKUR, HSPH1, GTSF1, PGP, SCUBE1, SYNE3, ABCA7, RUNDC1, FSD1, FUT6, CPNE7, MSANTD3, IMMT, OOEP,
SYDE2, FANCM, PRDM11, TAF4B, SS18L1, TCFL5, WNK4, SNTB2, NOTCH3, DMRTB1, RHD, IKZF4, ZNF236, GASK1B, OR6A2, CFAP69, ITIH2, GJB3, NEIL1, UBE2G2, GPSM1, COBLL1, SERPINB12, COL28A1, SLC12A2,
SP5, FBXO42, KRTAP1-1, CHSY3, IFI6, TREM1, GIMAP8, TMEM119, WDR83OS, ZFP36L1, APH1A, ZNF317, MMP26, CEACAM8, PHLDB2, CNPY2, H4C3, IRF3, ANKRD27, SETD2, SLC39A2, MAGEA4, DNAJC30, ZNF362, GPS2,
TNNT2, GLRX3, MCCC1, CCNB2, GZMA, SGPL1, GATM, EPB41, CYP27C1, RETN, RPRD1A, UCK1, STARD7, CYB5B, CRYBB1, DPH2, EML3

Set: NP8
Glioblastoma cell line (Cancer Dependency Map)
Link: https://depmap.org/portal/cell_line/ACH-001611
